TRAPP complex (GO:0030008)
Homo sapiens, miEAA, GO Annotations indirect mature

microRNAs (254):
hsa-let-7a-5p, hsa-let-7b-5p, hsa-let-7c-5p, hsa-let-7d-5p, hsa-let-7e-5p, hsa-let-7f-5p, hsa-let-7g-5p, hsa-let-7i-5p, hsa-miR-1-3p, hsa-miR-106a-5p, hsa-miR-106b-5p, hsa-miR-10a-5p, hsa-miR-10b-3p, hsa-miR-1200, hsa-miR-1206, hsa-miR-1224-5p, hsa-miR-1227-3p, hsa-miR-1233-5p, hsa-miR-1249-5p, hsa-miR-1252-5p, hsa-miR-125b-2-3p, hsa-miR-1271-5p, hsa-miR-1273h-5p, hsa-miR-1285-3p, hsa-miR-1288-5p,
hsa-miR-1293, hsa-miR-1294, hsa-miR-1295a, hsa-miR-130b-5p, hsa-miR-1321, hsa-miR-1323, hsa-miR-141-3p, hsa-miR-142-5p, hsa-miR-149-3p, hsa-miR-150-5p, hsa-miR-15a-3p, hsa-miR-15b-5p, hsa-miR-17-5p, hsa-miR-182-5p, hsa-miR-1827, hsa-miR-186-5p, hsa-miR-18a-3p, hsa-miR-18a-5p, hsa-miR-1910-3p, hsa-miR-1914-5p, hsa-miR-192-5p, hsa-miR-193b-3p, hsa-miR-196a-3p, hsa-miR-196a-5p, hsa-miR-197-3p,
hsa-miR-200a-3p, hsa-miR-202-3p, hsa-miR-208a-5p, hsa-miR-208b-5p, hsa-miR-20a-5p, hsa-miR-20b-5p, hsa-miR-21-5p, hsa-miR-2116-3p, hsa-miR-216b-3p, hsa-miR-217-5p, hsa-miR-218-5p, hsa-miR-221-5p, hsa-miR-25-3p, hsa-miR-25-5p, hsa-miR-26b-5p, hsa-miR-27b-3p, hsa-miR-30b-3p, hsa-miR-30c-1-3p, hsa-miR-30c-2-3p, hsa-miR-30e-5p, hsa-miR-3120-5p, hsa-miR-3122, hsa-miR-3126-5p, hsa-miR-3128, hsa-miR-3148,
hsa-miR-3153, hsa-miR-3156-3p, hsa-miR-3183, hsa-miR-3187-5p, hsa-miR-3192-5p, hsa-miR-330-5p, hsa-miR-335-3p, hsa-miR-340-5p, hsa-miR-342-3p, hsa-miR-3609, hsa-miR-3612, hsa-miR-3613-3p, hsa-miR-3670, hsa-miR-3672, hsa-miR-3689a-3p, hsa-miR-3689b-3p, hsa-miR-3689c, hsa-miR-3692-3p, hsa-miR-377-3p, hsa-miR-377-5p, hsa-miR-378a-5p, hsa-miR-383-3p, hsa-miR-3913-5p, hsa-miR-3921, hsa-miR-3926,
hsa-miR-3929, hsa-miR-3977, hsa-miR-4252, hsa-miR-4278, hsa-miR-4279, hsa-miR-4301, hsa-miR-4316, hsa-miR-432-5p, hsa-miR-4324, hsa-miR-4433a-3p, hsa-miR-4443, hsa-miR-4457, hsa-miR-4458, hsa-miR-4468, hsa-miR-4478, hsa-miR-4483, hsa-miR-4500, hsa-miR-450a-1-3p, hsa-miR-4510, hsa-miR-4514, hsa-miR-4533, hsa-miR-455-3p, hsa-miR-4642, hsa-miR-4649-3p, hsa-miR-4653-5p,
hsa-miR-4668-5p, hsa-miR-4682, hsa-miR-4685-5p, hsa-miR-4691-3p, hsa-miR-4692, hsa-miR-4693-5p, hsa-miR-4698, hsa-miR-4713-5p, hsa-miR-4716-3p, hsa-miR-4717-5p, hsa-miR-4722-5p, hsa-miR-4723-3p, hsa-miR-4723-5p, hsa-miR-4728-5p, hsa-miR-4739, hsa-miR-4753-3p, hsa-miR-4756-5p, hsa-miR-4762-5p, hsa-miR-4768-3p, hsa-miR-4793-3p, hsa-miR-4796-3p, hsa-miR-4797-5p, hsa-miR-485-5p, hsa-miR-5003-5p, hsa-miR-503-5p,
hsa-miR-508-5p, hsa-miR-5088-5p, hsa-miR-513b-5p, hsa-miR-5189-5p, hsa-miR-519d-3p, hsa-miR-526b-3p, hsa-miR-532-3p, hsa-miR-532-5p, hsa-miR-542-3p, hsa-miR-544b, hsa-miR-548ah-5p, hsa-miR-548o-3p, hsa-miR-5584-5p, hsa-miR-5586-3p, hsa-miR-5590-3p, hsa-miR-5698, hsa-miR-5704, hsa-miR-583, hsa-miR-596, hsa-miR-603, hsa-miR-607, hsa-miR-6078, hsa-miR-6086, hsa-miR-6089, hsa-miR-612,
hsa-miR-6127, hsa-miR-6129, hsa-miR-6130, hsa-miR-6133, hsa-miR-6134, hsa-miR-615-3p, hsa-miR-6499-3p, hsa-miR-650, hsa-miR-6507-5p, hsa-miR-651-3p, hsa-miR-6511a-5p, hsa-miR-6512-3p, hsa-miR-6513-5p, hsa-miR-6515-5p, hsa-miR-6516-5p, hsa-miR-658, hsa-miR-661, hsa-miR-665, hsa-miR-6720-5p, hsa-miR-6732-5p, hsa-miR-6733-5p, hsa-miR-6739-5p, hsa-miR-6749-3p, hsa-miR-6769a-5p, hsa-miR-6769b-3p,
hsa-miR-6769b-5p, hsa-miR-6779-5p, hsa-miR-6780a-5p, hsa-miR-6785-5p, hsa-miR-6788-5p, hsa-miR-6794-5p, hsa-miR-6797-5p, hsa-miR-6799-5p, hsa-miR-6805-5p, hsa-miR-6807-5p, hsa-miR-6808-5p, hsa-miR-6825-5p, hsa-miR-6834-5p, hsa-miR-6837-5p, hsa-miR-6840-3p, hsa-miR-6847-3p, hsa-miR-6849-3p, hsa-miR-6853-3p, hsa-miR-6860, hsa-miR-6864-3p, hsa-miR-6870-5p, hsa-miR-6873-5p, hsa-miR-6875-5p, hsa-miR-6883-5p, hsa-miR-6884-3p,
hsa-miR-6884-5p, hsa-miR-6889-3p, hsa-miR-6893-5p, hsa-miR-7106-5p, hsa-miR-7111-3p, hsa-miR-7111-5p, hsa-miR-7160-5p, hsa-miR-7162-3p, hsa-miR-744-5p, hsa-miR-759, hsa-miR-760, hsa-miR-766-3p, hsa-miR-769-5p, hsa-miR-7703, hsa-miR-7854-3p, hsa-miR-7977, hsa-miR-8063, hsa-miR-8073, hsa-miR-8485, hsa-miR-873-3p, hsa-miR-877-3p, hsa-miR-887-5p, hsa-miR-890, hsa-miR-92a-3p, hsa-miR-93-5p,
hsa-miR-939-3p, hsa-miR-940, hsa-miR-96-5p, hsa-miR-98-5p
